# Monocytes, Heart

Organism: Mus musculus
Source: singleCellBase
Tissue: Heart

Markers, PMID 29545365 (3):
- Ccr2 (C-C motif chemokine receptor 2)
- Csf1r (colony stimulating factor 1 receptor)
- Ly6c2 (lymphocyte antigen 6 family memberC2)

Markers, PMID 29545366 (8):
- Ccl2 (C-C motif chemokine ligand 2)
- Ccl3 (C-C motif chemokine ligand 3)
- Cxcl2 (C-X-C motif chemokine ligand 2)
- F10 (coagulation factor X)
- Ly6c2 (lymphocyte antigen 6 family memberC2)
- S100a8 (S100 calcium binding protein A8 (calgranulin A))
- S100a9 (S100 calcium binding protein A9 (calgranulin B))
- Tnf (tumor necrosis factor)

Markers, PMID 30538339 (2):
Ms4a7 Spp1

Markers, PMID 31146585 (5):
C1qa, C1qb, Lyz2, Pf4, Retnla

Markers, PMID 31988506 (3):
Ccr2, Ly6c2, Itgam

Markers, PMID 32013057 (34):
- Irag1 (inositol 1,4,5-triphosphate receptor associated 1)
- Pde8b (phosphodiesterase 8B)
- Pdgfrb (platelet derived growth factor receptor, beta polypeptide)
- Frmd4a (FERM domain containing 4A)
- Ano1 (anoctamin 1, calcium activated chloride channel)
- Rgs5 (regulator of G-protein signaling 5)
- Nrxn1 (neurexin I)
- Sema5a (sema domain, seven thrombospondin repeats (type 1 and type 1-like), transmembrane domain (TM) and short cytoplasmic domain, (semaphorin) 5A)
- Plxdc1 (plexin domain containing 1)
- Serpini1 (serine (or cysteine) peptidase inhibitor, clade I, member 1)
- Mdga2 (MAM domain containing glycosylphosphatidylinositol anchor 2)
- Cfap54 (cilia and flagella associated protein 54)
- Art3 (ADP-ribosyltransferase 3)
- Dgkb (diacylglycerol kinase, beta)
- Dlc1 (deleted in liver cancer 1)
- Errfi1 (ERBB receptor feedback inhibitor 1)
- Trpc3 (transient receptor potential cation channel, subfamily C, member 3)
- Abcc9 (ATP-binding cassette, sub-family C member 9)
- Slc12a2 (solute carrier family 12, member 2)
- Gucy1b1 (guanylate cyclase 1, soluble, beta 1)
- Cacnb4 (calcium channel, voltage-dependent, beta 4 subunit)
- Inpp4b (inositol polyphosphate-4-phosphatase, type II)
- Arhgef17 (Rho guanine nucleotide exchange factor 17)
- Gucy1a1 (guanylate cyclase 1, soluble, alpha 1)
- Tbc1d1 (TBC1 domain family, member 1)
- Map2 (microtubule-associated protein 2)
- Rerg (RAS-like, estrogen-regulated, growth-inhibitor)
- Adgrl3 (adhesion G protein-coupled receptor L3)
- Myo1b (myosin IB)
- Cald1 (caldesmon 1)
- Tnfrsf21 (tumor necrosis factor receptor superfamily, member 21)
- Mark1 (MAP/microtubule affinity regulating kinase 1)
- Lin7a (lin-7 homolog A, crumbs cell polarity complex component)
- Il34 (interleukin 34)

Markers, PMID 32130914 (1):
- NA

Markers, PMID 32130914 (1):
NA

Markers, PMID 32689904 (2):
- Cd14 (CD14 antigen)
- Fcgr3 (Fc receptor, IgG, low affinity III)

Subtypes: Ly-6C+ inflammatory monocytes
Papers: Single-Cell RNA-Seq Reveals the Transcriptional Landscape and Heterogeneity of Aortic Macrophages in Murine Atherosclerosis | Atlas of the Immune Cell Repertoire in Mouse Atherosclerosis Defined by Single-Cell RNA-Sequencing and Mass Cytometry | Self-renewing resident cardiac macrophages limit adverse remodeling following myocardial infarction | Single-Cell Analysis of the Normal Mouse Aorta Reveals Functionally Distinct Endothelial cells Populations | Pro-efferocytic nanoparticles are specifically taken up by lesional macrophages and prevent atherosclerosis
